Organism: Homo sapiens
Source: miEAA, miRTarBase mature

microRNAs (45):
- hsa-miR-6878-5p
- hsa-miR-4494
- hsa-miR-3689b-3p
- hsa-miR-6731-5p
- hsa-miR-887-5p
- hsa-miR-4283
- hsa-miR-1827
- hsa-miR-6788-5p
- hsa-miR-6511a-5p
- hsa-miR-1910-3p
- hsa-miR-3150b-5p
- hsa-miR-4695-3p
- hsa-miR-30c-1-3p
- hsa-miR-4517
- hsa-miR-744-5p
- hsa-miR-3934-3p
- hsa-miR-3916
- hsa-miR-506-3p
- hsa-miR-30b-3p
- hsa-miR-767-3p
- hsa-miR-4489
- hsa-miR-4771
- hsa-miR-6780a-5p
- hsa-miR-185-3p
- hsa-miR-33a-5p
- hsa-miR-30c-2-3p
- hsa-miR-8085
- hsa-miR-340-5p
- hsa-miR-3150a-5p
- hsa-miR-6779-5p
- hsa-miR-6859-5p
- hsa-miR-6847-5p
- hsa-miR-1273h-5p
- hsa-miR-4257
- hsa-miR-766-3p
- hsa-miR-940
- hsa-miR-3125
- hsa-miR-151a-3p
- hsa-miR-568
- hsa-miR-3163
- hsa-miR-203a-3p
- hsa-miR-3925-3p
- hsa-miR-3689c
- hsa-miR-615-3p
- hsa-miR-3689a-3p

microRNA set: PIM3
